Organism: Homo sapiens
Source: Human Reference Atlas ASCT+B tables
Organ: urethra male
References: DOI: 10.1002/path.5751

Gene markers (3):
- CHGA (chromogranin A)
- GRP (gastrin releasing peptide)
- SCG2 (secretogranin II)

Cell type: neuroendocrine epithelia of prostatic urethra, urethra male
Located in: prostatic urethra
